Therapeutic Target Database, successful target

Drugs by highest clinical status
Approved: TERTATOLOL (inhibitor); Treximet (antagonist); Gepirone (agonist); Buspirone (agonist); Trazodone (modulator); Urapidil (agonist); OPC-34712 (modulator); Flibanserin (modulator); Vilazodone (modulator)
Phase 3: Xaliproden (antagonist); SEP-363856 (agonist); Eltoprazine (agonist); CM-2395 (agonist)
Phase 2/3: LECOZOTAN HYDROCHLORIDE (antagonist); Sarizotan (modulator)
Phase 2: TGFK09SD (modulator); Ensaculin hydrochloride (modulator); ORG-13011 (antagonist); TGFK08AA (modulator); MN-305 (agonist); SUN N4057 (agonist); Zalospirone (agonist); S-15535 (antagonist); S-16924 (modulator); TGBA01AD (modulator); Mazapertine succinate (modulator); SDZ-MAR-327 (modulator); OPC-14523 (modulator); TGWOOAA (antagonist); FKW00GA (antagonist); Neu-P11 (agonist); FKB01MD (modulator); MIN-117 (antagonist); RP5063 (antagonist)
Phase 1: SKL-PSY (modulator); AV-965 (antagonist); GSK-958108 (antagonist); NLX-101 (modulator); DSP-1053 (antagonist); Umespirone (antagonist); SSR-181507 (modulator); 1192U90 (agonist)
Patented: Aryl piperazine derivative 16 (agonist); Aryl piperazine derivative 14 (agonist); Aryl piperazine derivative 15 (agonist); PMID30124346-Compound-60TABLE5 (ligand); PMID30124346-Compound-LDT66; PMID30124346-Compound-LDT8 (antagonist); Aryl piperazine derivative 1 (ligand); Aryl piperazine derivative 6 (ligand); PMID30124346-Compound-34TABLE4 (ligand); PMID30124346-Compound-13TABLE4 (agonist)
Withdrawn from market: LYSERGIC ACID DIETHYLAMIDE (inhibitor)
Discontinued in Phase 3: Flesinoxan (agonist); Bifeprunox (modulator); BMS-181100 (modulator); Sunepitron (inhibitor); TIOSPIRONE (inhibitor)
Discontinued in Phase 2: ALNESPIRONE (agonist); AP-521 (agonist); REC-15/3079 (antagonist); PRX-00023 (modulator); Robalzotan (antagonist); GSK163090 (antagonist); LESOPITRON DIHYDROCHLORIDE (agonist); DU 125530 (antagonist); Adatanserin (agonist); MAZAPERTINE (inhibitor)
Discontinued in Phase 1: GR-127607 (agonist); BINOSPIRONE MESYLATE (antagonist); E2101 (modulator); Ebalzotan (agonist); U-93385 (agonist); Eptapirone (agonist); Nerisopam (agonist); SUN-8399 (agonist); SLV-313 (modulator); DU-29894 (modulator)
Preclinical: CM-2236 (agonist); PD-158771 (antagonist)
Terminated: Ipsapirone (agonist); SDZ 216-525 (antagonist); WAY-100635 (antagonist); HT-90B (modulator); S-14506 (modulator); NAN-190 (antagonist); LY-293284 (agonist); A-74283 (agonist); Du-123015 (modulator); CGS-18102A (modulator); CP-293019 (inhibitor); Anpirtoline (modulator); BTS-79018 (binder); RWJ-25730 (modulator); SLV-307 (antagonist); BMY-7378 (inhibitor); WB-4101 (inhibitor); A-80426 (inhibitor)
Investigative: CP 93129 (agonist); [11C]WAY100635 (antagonist); N-methyllaurotetanine (inhibitor); LY433221 (antagonist); 3-(1,2,3,6-Tetrahydro-pyridin-4-yl)-1H-indole (inhibitor); EMD 56551 (modulator); P-MPPI (antagonist); repinotan (antagonist); NPT-500 (modulator); 1-Benzyl-4-chroman-2-ylmethyl-piperazine (inhibitor); 3-(4-Benzyl-piperidin-1-ylmethyl)-chromen-4-one (inhibitor); CGS-19480A (modulator); 2-(4-Benzyl-piperidin-1-ylmethyl)-chroman-4-one (inhibitor); S-14671 (agonist); ESCHOLTZINE (inhibitor); N-(3-(1H-indol-4-yloxy)propyl)cyclohexanamine (inhibitor); SR-59026 (modulator); N-(3-(1H-indol-4-yloxy)propyl)cyclopentanamine (inhibitor); FG-5893 (agonist); 1-(2-methoxyphenyl)-4-pentylpiperazine (inhibitor); 9-Methoxy-1,2,3,4-tetrahydro-anthracen-2-ylamine (inhibitor); N-[4-(4-Phenyl-piperazin-1-yl)-butyl]-benzamide (inhibitor); 2-(3-Bromophenylthio)-N,N-dimethylethanamine (inhibitor); 3-(3-Methanesulfonyl-phenyl)-1-propyl-pyrrolidine (inhibitor); [3H]NLX-112 (agonist); [3H]robalzotan (antagonist); 4-(1H-indol-4-yloxy)-1-(isopropylamino)butan-2-ol (inhibitor); p-[18F]MPPF (antagonist); PB-28 (inhibitor); 8-Methoxy-1,2,3,4-tetrahydro-naphthalen-2-ylamine (inhibitor); GR 125,743 (antagonist); 2-(Biphenyl-3-ylthio)-N,N-dimethylethanamine (inhibitor); 2-Dipropylamino-1,2,3,4-tetrahydro-anthracen-9-ol (inhibitor); U92016A (agonist); WAY 100135 (antagonist); [3H]p-MPPF (antagonist); RS-30199 (modulator (allosteric modulator)); 1-[(3-methoxybenzyl)oxy]-2-(2-phenylethyl)benzene (inhibitor); 4-Benzyl-1-chroman-3-ylmethyl-piperidine (inhibitor); 2-(4-Methyl-piperazin-1-yl)-4-phenyl-pyrimidine (inhibitor); (3-Chloro-phenyl)-piperazin-1-yl-methanone (inhibitor); 1-(2-Butoxy-phenyl)-piperazine (inhibitor); 3-Phenyl-1-propyl-pyrrolidine (inhibitor); (R)-11-Amino-2-methoxyaporphine (inhibitor); 2-Piperazin-1-yl-benzonitrile (inhibitor); AGROCLAVINE (inhibitor); 1-(2-Ethoxy-phenyl)-piperazine (inhibitor); 1-(2-Methoxy-phenyl)-4-propyl-piperazine (inhibitor); 1-Methyl-1,3-dihydro-indol-2-one (inhibitor); 1-(benzyloxy)-2-[2-(3-methoxyphenyl)ethyl]benzene (inhibitor); 3-(4-Benzyl-piperidin-1-ylmethyl)-chroman-4-one (inhibitor); (R)-2,11-Diaminoaporphine (inhibitor); 1-(3-Fluoro-phenyl)-piperazine (inhibitor); 1-(2-Fluoro-phenyl)-piperazine (inhibitor); 1-(benzyloxy)-2-(2-phenylethyl)benzene (inhibitor); SB-656104 (inhibitor); 3-{[2-(2-phenylethyl)phenoxy]methyl}pyridine (inhibitor); N-Benzyl-4-(2-diphenyl)-1-piperazinehexanamide (inhibitor); 1-(2-Isopropoxy-phenyl)-piperazine (inhibitor); 2-(2'-methyl-biphenyl-3-yl)-ethylamine (inhibitor)
Investigative: (R)-flurocarazolol (antagonist); 1-(3-Nitro-phenyl)-piperazine (inhibitor); (S)-flurocarazolol (antagonist); 3-Butyl-2,3,4,5-tetrahydro-1H-benzo[d]azepin-6-ol (inhibitor); 3-Ethyl-2,3,4,5-tetrahydro-1H-benzo[d]azepin-6-ol (inhibitor); 1-Butyl-4-(2-methoxy-phenyl)-piperazine (inhibitor); 4-Benzyl-1-chroman-2-ylmethyl-piperidine (inhibitor); 2-{[2-(2-phenylethyl)phenoxy]methyl}pyridine (inhibitor); LY 165,163 (agonist); 1-Ethyl-4-(2-methoxy-phenyl)-piperazine (inhibitor); 1-(2-(2-chlorophenoxy)pyridin-3-yl)piperazine (inhibitor); 2-(4-Bromo-2-methoxy-phenyl)-1-methyl-ethylamine (inhibitor); 3-(piperidin-4-yl)-2-(o-tolyloxy)pyridine (inhibitor); 2-(2-Methoxy-phenyl)-1-methyl-ethylamine (inhibitor); LP-211 (agonist); 2-(3-Methoxy-phenyl)-1-methyl-ethylamine (inhibitor); JNJ-10392980 (inhibitor); Brolamfetamine (inhibitor); L-772,405 (agonist); 2-Piperazin-1-yl-phenol (inhibitor); 1-(2,5-Dimethoxy-phenyl)-piperazine (inhibitor); SB 714786 (antagonist); 3-(1-Propyl-pyrrolidin-3-yl)-phenol (inhibitor); (R)-(-)-10-methyl-11-hydroxyaporphine (inhibitor); 2-(2-Amino-propyl)-5-bromo-4-methoxy-phenol (inhibitor); 1-(2,5-dimethoxyphenyl)propan-2-amine (inhibitor); 1-(2-(2-fluorobenzyloxy)phenyl)piperazine (inhibitor); 1,2,3,4-Tetrahydro-naphthalen-2-ylamine (inhibitor); 1-(2,5-Dimethoxy-4-methyl-phenyl)-piperazine (inhibitor); 8-Methoxy-2-(4-methyl-piperazin-1-yl)-quinoline (inhibitor); 3-Amino-1-(2-amino-5-methoxy-phenyl)-propan-1-one (inhibitor); 8-Methoxy-quinolin-2-ylamine (inhibitor); 1-(4-Bromo-2,5-dimethoxy-phenyl)-piperazine (inhibitor); 2-(4-Bromo-phenyl)-1-methyl-ethylamine (inhibitor); 7-methoxy-1-naphthylpiperazine (agonist); 2-(2-fluorophenoxy)-3-(piperidin-4-yl)pyridine (inhibitor); MCL-516 (inhibitor); 3-Naphthalen-1-yl-pyrrolidine (inhibitor); 1-(2-(3-fluorophenoxy)phenyl)piperazine (inhibitor); [3H]8-OH-DPAT (agonist); 1-(2-Chloro-phenyl)-piperazine (inhibitor); 1-(7-Methoxy-naphthalen-2-yl)-piperazine (inhibitor); SB 272183 (antagonist); SB 649915 (antagonist); 1,6-bis(4-(pyridin-2-yl)piperazin-1-yl)hexane (inhibitor); 3-Naphthalen-1-yl-1-propyl-pyrrolidine (inhibitor); 8-Methoxy-2-piperazin-1-yl-quinoline (inhibitor); PHENYLPIPERAZINE (inhibitor); 1-(2-((3-fluorophenoxy)methyl)phenyl)piperazine (inhibitor); Etisulergine (inhibitor); 1-(2-(benzyloxy)phenyl)piperazine (inhibitor); 1,6-bis(4-m-tolylpiperazin-1-yl)hexane (inhibitor); 4-(2-(3-chlorophenoxy)phenyl)piperidine (inhibitor); 1-(2-phenoxyphenyl)piperazine (inhibitor); 4-(2-phenoxyphenyl)piperidine (inhibitor); 4-(2-fluoro-6-(4-fluorophenoxy)phenyl)piperidine (inhibitor); 4-(2-(benzyloxy)phenyl)piperidine (inhibitor); SNAP-8719 (inhibitor); 4-(2-fluoro-6-(3-fluorophenoxy)phenyl)piperidine (inhibitor); 1,6-bis(4-(3-methoxyphenyl)piperazin-1-yl)hexane (inhibitor)
Investigative: 1,6-bis(4-(3-chlorophenyl)piperazin-1-yl)hexane (inhibitor); 5-chloro-4-ethyl-3,4-dihydroquinazolin-2-amine (inhibitor); 4-(2-(2-fluorobenzyloxy)phenyl)piperidine (inhibitor); 4-(2-(4-fluorophenoxy)phenyl)piperidine (inhibitor); 4-(2-(2-fluoro-5-methylphenoxy)phenyl)piperidine (inhibitor); 4-(2-(benzyloxy)-3-fluorophenyl)piperidine (inhibitor); 2-(5-Methoxy-1H-indol-3-yl)-1-methyl-ethylamine (inhibitor); 4-(2-(benzyloxy)-6-fluorophenyl)piperidine (inhibitor); 4-(3-fluoro-2-phenoxyphenyl)piperidine (inhibitor); 1,6-bis(4-phenylpiperazin-1-yl)hexane (inhibitor); 2-phenoxy-3-(piperidin-4-yl)pyridine (inhibitor); 4-(2-fluoro-6-phenoxyphenyl)piperidine (inhibitor); 2-(2-chlorophenoxy)-3-(piperidin-4-yl)pyridine (inhibitor); cyamemazine (antagonist); 1-Propyl-3-(3-trifluoromethyl-phenyl)-pyrrolidine (inhibitor); 4-(2-(3-fluorophenoxy)phenyl)piperidine (inhibitor); 2-(2-methoxyphenoxy)-3-(piperidin-4-yl)pyridine (inhibitor); UH-232 (inhibitor); 1-(2-(4-fluorophenoxy)phenyl)piperazine (inhibitor); 3-(2-Benzylamino-ethoxy)-phenol (inhibitor); 4-(2-(4-fluorobenzyloxy)phenyl)piperidine (inhibitor); 1-(2-(phenoxymethyl)phenyl)piperazine (inhibitor); 3-(2-Amino-propyl)-1H-indol-5-ol (inhibitor); nafadotride (agonist); 1-Naphthalen-2-yl-piperazine (inhibitor); 4-(2-fluoro-6-(2-fluorophenoxy)phenyl)piperidine (inhibitor); LP-44 (agonist); LP-12 (agonist); 5-chloro-4-methyl-3,4-dihydroquinazolin-2-amine (inhibitor); UH-301 (inhibitor); spiroxatrine (agonist); SEL-73 (modulator); 8-methoxy-4-methyl-3,4-dihydroquinazolin-2-amine (inhibitor); PG-01037 (inhibitor); piribedil (agonist); EDMT (agonist); SB 216641 (agonist); CHLOROPHENYLPIPERAZINE (inhibitor); 9-OH-risperidone (antagonist); WAY-466 (inhibitor); QUIPAZINE (inhibitor); MPDT (antagonist); 1-(3-(pentafluorosulfanyl)phenyl)propan-2-amine (inhibitor); 1-(2-Methoxy-phenyl)-piperazine (inhibitor); 5-chloro-3,4-dihydroquinazolin-2-amine (inhibitor); 1-((S)-2-aminopropyl)-1H-indazol-6-ol (inhibitor); [3H]spiperone (inhibitor); 5,6-dichloro-3,4-dihydroquinazolin-2-amine (inhibitor); 1-naphthylpiperazine (agonist); BRL-15572 (agonist); SB-271046 (inhibitor); 5-CT (agonist); TFMPP (inhibitor); SEROTONIN (inhibitor); A-987306 (inhibitor); 4-(4-butylpiperidin-1-yl)-1-o-tolylbutan-1-one (inhibitor)

Function: Functions as a receptor for various drugs and psychoactive substances. Ligand binding causes a conformation change that triggers signaling via guanine nucleotide-binding proteins (G proteins) and modulates the activity of down-stream effectors, such as adenylate cyclase. Beta-arrestin family members inhibit signaling via G proteins and mediate activation of alternative signaling pathways. Signaling inhibits adenylate cyclase activity and activates a phosphatidylinositol-calcium second messenger system that regulates the release of Ca(2+) ions from intracellular stores. Plays a role in the regulation of 5-hydroxytryptamine release and in the regulation of dopamine and 5-hydroxytryptamine metabolism. Plays a role in the regulation of dopamine and 5-hydroxytryptamine levels in the brain, and thereby affects neural activity, mood and behavior. Plays a role in the response to anxiogenic stimuli. G-protein coupled receptor for 5-hydroxytryptamine (serotonin).
Class: GPCR rhodopsin
Synonyms: Serotonin receptor 1A; G-21; ADRBRL1; ADRB2RL1; 5-hydroxytryptamine receptor 1A; 5-HT1A receptor; 5-HT1A; 5-HT-1A
Gene: HTR1A
Target: 5-HT 1A receptor (HTR1A)
